Gene list: GOBP_PHOTORECEPTOR_CELL_OUTER_SEGMENT_ORGANIZATION
Species: Mus musculus
Database: MSigDB 2026.2.Mm, GO biological process
Description: photoreceptor cell outer segment organization
Exact source: GO:0035845

Members (17):
- Rp1l1 (retinitis pigmentosa 1 homolog like 1)
- Cdhr1 (cadherin-related family member 1)
- Cngb1 (cyclic nucleotide gated channel beta 1)
- Ift20 (intraflagellar transport 20)
- Prcd (photoreceptor disc component)
- Prph2 (peripherin 2)
- Rp1 (retinitis pigmentosa 1 (human))
- Rom1 (rod outer segment membrane protein 1)
- Ahi1 (Abelson helper integration site 1)
- Ift140 (intraflagellar transport 140)
- Bbs4 (Bardet-Biedl syndrome 4)
- Tmem67 (transmembrane protein 67)
- Nphp1 (nephronophthisis 1 (juvenile) homolog (human))
- Pcare (photoreceptor cilium actin regulator)
- Crb1 (crumbs family member 1, photoreceptor morphogenesis associated)
- Nphp4 (nephronophthisis 4 (juvenile) homolog (human))
- Mfsd2a (MFSD2 lysolipid transporter A, lysophospholipid)
